Organism: Mus musculus
Source: Alliance of Genome Resources disease annotations
Evidence codes: IEA electronic annotation

Associated genes (1):
- Gp6 (glycoprotein 6 platelet): implicated via orthology, IEA based on GP6 (Hsa)

Disease: platelet-type bleeding disorder 11
A blood platelet disease characterized by autosomal recessive inheritance of mild to moderate bleeding and defective platelet activation and aggregation in response to collagen that has material basis in compound heterozygous mutation in the GP6 gene on chromosome 19q13.
Identifier: DOID:0111057
Synonyms: BDPLT11; GLYCOPROTEIN VI DEFICIENCY; GP6-related condition; GP VI deficiency
Parent terms: is a autosomal recessive disease; is a blood platelet disease; is a Inherited Blood Coagulation Disease; is a Hemorrhage
